# 39S ribosomal subunit, mitochondrial

Organism: Homo sapiens
Source: Harmonizome dataset CORUM Protein Complexes
Set type: protein complex
Association: protein-protein complex associations from curated complexes
Measurement: association by literature curation

The larger of the two subunits of a mitochondrial ribosome. Two sites on the ribosomal large subunit are involved in translation: the aminoacyl site (A site) and peptidyl site (P site). (Gene Ontology, GO_0005762)

Genes (48):
LACTB, MRPL1, MRPL10, MRPL11, MRPL12, MRPL13, MRPL14, MRPL15, MRPL16, MRPL17, MRPL18, MRPL19, MRPL2, MRPL20, MRPL21, MRPL22, MRPL23, MRPL24, MRPL27, MRPL28, MRPL3, MRPL30, MRPL32, MRPL33, MRPL34,
MRPL35, MRPL36, MRPL37, MRPL38, MRPL39, MRPL4, MRPL40, MRPL41, MRPL42, MRPL43, MRPL44, MRPL45, MRPL46, MRPL47, MRPL48, MRPL49, MRPL50, MRPL51, MRPL52, MRPL53, MRPL54, MRPL55, MRPL9

Link: http://mips.helmholtz-muenchen.de/genre/proj/corum/complexdetails.html?id=324
